GO term: regulation of interleukin-1-mediated signaling pathway
Species: Gallus gallus
Database: Gene Ontology annotations
Description: Any process that modulates the frequency, rate or extent of interleukin-1-mediated signaling pathway.
Identifier: GO:2000659
Synonyms: regulation of IL-1-mediated signaling pathway; regulation of interleukin-1-mediated signalling pathway
Parent terms: is a regulation of cytokine-mediated signaling pathway
Regulates: regulates interleukin-1-mediated signaling pathway
Child terms with annotated genes: negative regulation of interleukin-1-mediated signaling pathway (3)
Aspect: biological process
Evidence codes: IEA electronic annotation

Genes annotated directly (1):
- VRK2 (VRK serine/threonine kinase 2): involved in, IEA

Further genes annotated to more specific terms (3):
OTUD4, SIGIRR, TAX1BP1
